Organism: Homo sapiens
Source: Harmonizome dataset GWASdb SNP-Phenotype Associations
Set type: phenotype
Association: gene-phenotype associations by manual GWAS curation
Measurement: genetic association by data aggregation from genome-wide association and other genetic association studies

Genes (13):
- FGF14 (fibroblast growth factor 14)
- MYCBP2 (MYC binding protein 2)
- ZNF295-AS1 (ZNF295 antisense RNA 1)
- MCM8 (minichromosome maintenance 8 homologous recombination repair factor)
- INVS (inversin)
- ERP44 (endoplasmic reticulum protein 44)
- WWTR1 (WW domain containing transcription regulator 1)
- MUC22 (mucin 22)
- SFR1 (SWI5 dependent homologous recombination repair protein 1)
- RUNX1 (RUNX family transcription factor 1)
- LMNTD1 (lamin tail domain containing 1)
- ESRRG (estrogen related receptor gamma)
- ADRA1D (adrenoceptor alpha 1D)

Set: toxemia of pregnancy
Pregnancy-induced toxic reactions of the mother that can be as harmless as slight Maternal hypertension or as life threatening as Ecplamsia. (Human Phenotype Ontology, HP_0100603)
Link: http://jjwanglab.org/gwasdb/gwasdb2/gwasdb2/go_trait/HP:0100603
